# developmental and epileptic encephalopathy 7

Organism: Rattus norvegicus
Source: Alliance of Genome Resources disease annotations
Evidence codes: IEA electronic annotation

A developmental and epileptic encephalopathy characterized by infantile onset of refractory seizures, delayed neurological development, and persistent neurologic abnormalities that has material basis in heterozygous mutation in the KCNQ2 gene on chromosome 20q13.

Associated genes (3):
- Kcnq2 (potassium voltage-gated channel subfamily Q member 2): implicated via orthology, IEA based on KCNQ (Dme), KCNQ2 (Hsa), Kcnq2 (Mmu)
- Kcnq3 (potassium voltage-gated channel subfamily Q member 3): implicated via orthology, IEA based on KCNQ (Dme)
- Kcnq5 (potassium voltage-gated channel subfamily Q member 5): implicated via orthology, IEA based on KCNQ (Dme)

Identifier: DOID:0080462
Synonyms: DEE7; early infantile epileptic encephalopathy 7; EIEE7; KCNQ2-related epileptic encephalopathy; KCNQ2-related neonatal epileptic encephalopathy
Parent terms: is a early infantile epileptic encephalopathy; is a autosomal dominant disease; is a developmental and epileptic encephalopathy
